Organism: Canis lupus familiaris
Source: Gene Ontology annotations
Aspect: biological process
Further genes annotated only to more specific terms: 458
Evidence codes: IBA biological aspect of ancestor; IEA electronic annotation; ISS sequence or structural similarity

Genes annotated directly (2):
- TBX2 (T-box transcription factor 2): involved in, ISS; IEA
- HMGA1 (high mobility group AT-hook 1): involved in, ISS; IEA

Genes annotated directly: involved in, IEA (298):
FOXP2, PROX1, ZC3H8, XRCC5, BAHD1, INPP5K, SALL1, NDUFA13, LMCD1, ZHX2, PHF24, NELFB, NR3C1, SCAI, FOXK2, PARP15, CSF2, ZC3H6, A0A8I3Q811, CTBP2, BMP7, ZNF311, JAZF1, ELK4, TLE2,
ZBED6, MLXIPL, BHLHE40, GLI3, MTA2, BMP4, GFI1, CCAR1, HIVEP1, CTCF, TRIM28, NOTCH1, ZSCAN10, MAGEL2, ZHX1, TAF7, CNOT7, NAB1, GCLC, E2F1, ARID4A, A0A8I3PQF5, HEY2, LOC119874747, MECP2,
TRIM11, ZHX3, PPHLN1, ZNF777, NKX6-2, HNRNPK, TBR1, PRDM6, NR6A1, PDCD4, ZFPM2, PRMT6, JUN, PRDM16, PARP9, TLE3, HDAC3, TCF4, A0A8I3Q9V1, ID2, IFNG, CIC, HES7, ZNF217, TRPS1,
RCOR2, ZNF202, HDAC10, LOC106558942, GAS6, XRCC6, BTAF1, LDB1, LANCL2, ZFTA, TMPRSS6, WWP1, TOB2, PSPC1, ZBTB32, ZMYND15, CREB3L1, EREG, MAEL, NACC1, LOC100684414, TBL1X, A0A8I3MD81, ZBTB21, SFRP2,
LEF1, ZNF281, PRAME, GATAD2A, ZNF133, SMTNL1, CHD4, NELFCD, THAP7, SAP30L, MYBBP1A, BRCA1, FOXN3, ZNF219, TFAP4, ZC3H4, SPEN, ZNF24, NR1D1, SFRP1, C1QBP, UIMC1, CDK5, CITED2, CBX4,
DMAP1, ATOH8, ZMYND11, HES5, GZF1, PAX4, SNAI1, ILF3, ZNF550, SPI1, GATA3, IRF2BP2, PCGF6, KDM5B, TRIM6, PHF12, CTBP1, NPAS1, RERE, PHB1, CDK5R1, MEN1, NACC2, DMBX1, NR1D2,
FOXK1, HEXIM2, FOXM1, CCAR2, RRP8, CALR, NR2C1, TRIB3, HSF5, SOX7, KAT6B, FOXP3, HDAC1, SP3, CDYL2, PAX9, NKRF, TWIST1, DDX54, RBBP8, THRA, HEYL, DAXX, ZBTB4, NCOR2,
CIITA, TNF, C1D, TLE1, IRF1, NPAT, NR1H2, COMMD7, SMAD4, ZNF827, SIX4, TOB1, NIBAN2, CRYAB, LHX1, CBX5, ASCL1, ZEB1, SIX3, VHL, TCF7L2, RELA, ZBTB14, PER1, TLE4,
VGLL4, A0A8I3MNH1, PEX14, KDM4A, ZBTB7A, MECOM, MESP1, HIF1AN, ATXN1, ID4, ZNF619, PRICKLE1, DDIT3, ZNF174, HEY1, BPTF, RPS6KA5, ANKRD1, GLIS2, A0A8I3NCT1, CENPF, SCML4, WNT5A, BCL3, A0A8I3RPQ2,
TNP1, CASP8AP2, ATP8B1, FLCN, TFDP2, ZNF304, AJUBA, CITED1, BEND6, POU3F3, WWTR1, HSBP1L1, QARS1, A0A8I3MNB4, TP63, BHLHE41, RUNX1T1, TLE5, TBX21, CLOCK, NKX3-1, ZGPAT, RUVBL2, DACH1, HR,
NMNAT1, MDFIC, LBH, ZMYND8, RARA, HMGB2, LOC119879597, A0A8I3PQD1, NCOR1, ZMYM2, PARP14, ZFP90, SIN3A, HHEX, ZNF148, ERN2, SUV39H1, RUNX2, TLE7, HOXA7, HSBP1, ATF5, GREM1, SIN3B, BCOR,
SMO, NAB2, FERD3L, HNRNPL, RIOX1, PBXIP1, KLF10, PFDN5, HINFP, KAT8, RELB, A0A8I3MU03, NR0B2, KLF11, PRDM8, SAMD13, PA2G4, WT1, HNF4A, GATA6, ID1, CDYL, KAT6A

Genes annotated directly: involved in, IBA (11):
- EZH1 (enhancer of zeste 1 polycomb repressive complex 2 subunit)
- KCTD1 (potassium channel tetramerization domain containing 1)
- KCTD15 (potassium channel tetramerization domain containing 15)
- MDFI (MyoD family inhibitor)
- MTERF3 (mitochondrial transcription termination factor 3)
- SAMD11 (sterile alpha motif domain containing 11)
- SMYD1 (SET and MYND domain containing 1)
- SMYD2 (SET and MYND domain containing 2)
- SMYD3 (SET and MYND domain containing 3)
- TRIM24 (tripartite motif containing 24)
- WTIP (WT1 interacting protein)

Genes annotated directly: involved in, IBA; IEA (51):
- DEPDC1 (DEP domain containing 1)
- ZNF541 (zinc finger protein 541)
- SCMH1 (Scm polycomb group protein homolog 1)
- LOC100686146 (scm-like with four MBT domains protein 1)
- GMNN (geminin DNA replication inhibitor)
- L3MBTL4 (L3MBTL histone methyl-lysine binding protein 4)
- RING1 (ring finger protein 1)
- SMARCE1 (SWI/SNF related, matrix associated, actin dependent regulator of chromatin, subfamily e, member 1)
- CRY1 (cryptochrome circadian regulator 1)
- DNMT3A (DNA methyltransferase 3 alpha)
- PHC2 (polyhomeotic homolog 2)
- NKAP (NFKB activating protein)
- SFMBT1 (Scm like with four mbt domains 1)
- PHC1 (polyhomeotic homolog 1)
- DNMT3L (DNA methyltransferase 3 like)
- LIMD1 (LIM domain containing 1)
- ZNF503 (zinc finger protein 503)
- KDM8 (lysine demethylase 8)
- MBTD1 (mbt domain containing 1)
- TRERF1 (transcriptional regulating factor 1)
- ZNF639 (zinc finger protein 639)
- PHC3 (polyhomeotic homolog 3)
- SFMBT2 (Scm like with four mbt domains 2)
- LOC612523 (EP300-interacting inhibitor of differentiation 2)
- REST (RE1 silencing transcription factor)
- ZNF703 (zinc finger protein 703)
- CIART (circadian associated repressor of transcription)
- RCOR1 (REST corepressor 1)
- ZNF318 (zinc finger protein 318)
- MIDEAS (mitotic deacetylase associated SANT domain protein)
- MDM4 (MDM4 regulator of p53)
- SAMD7 (sterile alpha motif domain containing 7)
- SIRT1 (sirtuin 1)
- BASP1 (brain abundant membrane attached signal protein 1)
- L3MBTL3 (L3MBTL histone methyl-lysine binding protein 3)
- CIRSR (corepressor of RBPJ and splicing regulator)
- EZH2 (enhancer of zeste 2 polycomb repressive complex 2 subunit)
- HMX1 (H6 family homeobox 1)
- SBNO2 (strawberry notch homolog 2)
- SPINDOC (spindlin interactor and repressor of chromatin binding)
- L3MBTL1 (L3MBTL histone methyl-lysine binding protein 1)
- CHD8 (chromodomain helicase DNA binding protein 8)
- CCDC85B (coiled-coil domain containing 85B)
- SCML2 (Scm polycomb group protein like 2)
- CRY2 (cryptochrome circadian regulator 2)
- EID1 (EP300 interacting inhibitor of differentiation 1)
- ALX1 (ALX homeobox 1)
- PASD1 (PAS domain containing repressor 1)
- RCOR3 (REST corepressor 3)
- L3MBTL2 (L3MBTL histone methyl-lysine binding protein 2)
- LOC100682666 (RE1-silencing transcription factor-like)

Genes annotated directly: involved in, IEA; ISS (5):
ID3 TFAP2B TGFB1 ZP3 CTNNB1

Genes annotated directly: involved in, IEA; IBA (7):
- BEND5
- SAP18 (Sin3A associated protein 18)
- A0A8I3N806
- CBFA2T3 (CBFA2/RUNX1 partner transcriptional co-repressor 3)
- A0A8I3NNK5
- CBFA2T2 (CBFA2/RUNX1 partner transcriptional co-repressor 2)
- CIPC (CLOCK interacting pacemaker)

Genes annotated directly: involved in, ISS (5):
BIRC5, KDM5C, MSX2, SOX9, TP53

GO term: negative regulation of DNA-templated transcription
Any process that stops, prevents, or reduces the frequency, rate or extent of cellular DNA-templated transcription.
Identifier: GO:0045892
Synonyms: down regulation of transcription, DNA-dependent; down-regulation of transcription, DNA-dependent; downregulation of transcription, DNA-dependent; negative regulation of cellular transcription, DNA-dependent; negative regulation of transcription, DNA-dependent; negative regulation of transcription, DNA-templated
Parent terms: is a regulation of DNA-templated transcription; is a negative regulation of RNA biosynthetic process
Regulates: negatively regulates DNA-templated transcription
Child terms with annotated genes: negative regulation of transcription by RNA polymerase II (579); negative regulation of transcription by RNA polymerase I (5); negative regulation of transcription by RNA polymerase III (2); negative regulation of DNA-templated transcription, elongation (14); negative regulation of termination of DNA-templated transcription (2); negative regulation of lncRNA transcription (2); negative regulation of miRNA transcription (15); negative regulation of DNA-templated transcription initiation (4)
